microRNA set: Rab3gap2
Species: Mus musculus
Database: miEAA, miRTarBase mature

microRNAs (4):
mmu-miR-381-3p, mmu-miR-467f, mmu-miR-539-3p, mmu-miR-669m-3p
